# MAP kinase kinase kinase kinase activity

Organism: Aspergillus nidulans FGSC A4
Source: Gene Ontology annotations
Aspect: molecular function
Evidence codes: IEA electronic annotation

Catalysis of the phosphorylation of serine and threonine residues in a mitogen-activated protein kinase kinase kinase (MAPKKK), resulting in activation of MAPKKK. MAPKKK signaling pathways relay, amplify and integrate signals from the plasma membrane to the nucleus in response to a diverse range of extracellular stimuli.

Genes annotated directly (1):
- ste20: enables, IEA

Identifier: GO:0008349
Synonyms: MAP4K activity; MAPKKKK
Parent terms: is a protein serine/threonine kinase activity
